GO term: negative regulation of smooth muscle contraction
Species: Homo sapiens
Database: Gene Ontology annotations
Description: Any process that stops, prevents, or reduces the frequency, rate or extent of smooth muscle contraction.
Identifier: GO:0045986
Synonyms: down regulation of smooth muscle contraction; down-regulation of smooth muscle contraction; downregulation of smooth muscle contraction
Parent terms: is a regulation of smooth muscle contraction; is a negative regulation of muscle contraction
Regulates: negatively regulates smooth muscle contraction
Child terms with annotated genes: relaxation of vascular associated smooth muscle (5); negative regulation of uterine smooth muscle contraction (1); negative regulation of vascular associated smooth muscle contraction (3)
Aspect: biological process
Evidence codes: IDA direct assay; IEA electronic annotation

Genes annotated directly (2):
- ADRB3 (adrenoceptor beta 3): involved in, IDA PMID:10188996
- CALCA (calcitonin related polypeptide alpha): involved in, IEA

Further genes annotated to more specific terms (9):
- SOD1 (superoxide dismutase 1)
- DOCK4 (dedicator of cytokinesis 4)
- DOCK5 (dedicator of cytokinesis 5)
- MIR153-1 (microRNA 153-1)
- STUB1 (STIP1 homology and U-box containing protein 1)
- PRKG1 (protein kinase cGMP-dependent 1)
- INS (insulin)
- ADRA2A (adrenoceptor alpha 2A)
- RGS2 (regulator of G protein signaling 2)
